Gene set: pafah1b3
Species: Homo sapiens
Database: Harmonizome dataset GeneRIF Biological Term Annotations
Description: platelet-activating factor acetylhydrolase 1b, catalytic subunit 3 (29kDa). This gene encodes an acetylhydrolase that catalyzes the removal of an acetyl group from the glycerol backbone of platelet-activating factor. The encoded enzyme is a subunit of the platelet-activating factor acetylhydrolase isoform 1B complex, which consists of the catalytic beta and gamma subunits and the regulatory alpha subunit. This complex functions in brain development. A translocation between this gene on chromosome 19 and the CDC-like kinase 2 gene on chromosome 1 has been observed, and was associated with mental retardation, ataxia, and atrophy of the brain. Alternatively spliced transcript variants have been described. [provided by RefSeq, Mar 2009] (NCBI Entrez Gene Database, 5050)
Set type: biological term
Association: gene-biological term associations from literature-supported statements describing functions of genes
Measurement: association by literature curation

Genes (3):
PAFAH1B2, PAFAH1B3, VLDLR
